Transcription factor: NR0B1 (nuclear receptor subfamily 0 group B member 1)
Species: Homo sapiens
Database: ChEA3 tissue library, upper GI
Content: genes co-expressed with the factor in samples of this tissue

Co-expressed genes (300):
RP11-357G3.2 VN1R31P SLCO1B7 C1QTNF8 RP11-57C19.6 AC017078.1 LRRC37A12P RPL7P17 AC068522.4 CTB-2L9.1 CYP51A1P2 SYT6 CALHM3 POU2AF2 GSTA5 RP11-65B23.3 AC139103.1 RP11-603B24.1 FCF1P7 RP11-378G13.2 ZSWIM5P1 RP11-517P14.7 HSPD1P8 HNRNPKP4 TMEM132E
RPL17P45 OR6M2P KRT18P5 TPRX1 RPL7P3 PEX5L KBTBD3 MARCHF4 VWC2L TMEM200C MUCL1 RPL10AP5 TNFSF18 ISM1 BRSK2 CHAC2 SSC4D TLX2 SAP30BP PLAC1 CCDC184 KLHL35 DHRS4L1 BMX SMIM18
ATP2B2 HMGB1P45 MTCO1P24 IRS4 PRKG2 CELF5 KY ATP5MGL KCNS2 PNMA5 HBZ HSPB9 MROH2A RP11-214K3.25 NSFP1 OR13I1P RNF180 ZNF663P THG1L KLHDC9 MAPK4 PHTF1 RP1-164F3.8 LHCGR PM20D1
PHACTR3 PCDHA7 RP11-1018J11.1 PPP1R3A NF1P3 ADGRD1 RP3-445O10.1 RP11-552E4.3 RP1-49C23.1 NF1P5 RP11-1G11.2 RPL24P7 AGGF1P2 AC002056.3 RP11-154D3.1 FAIM2 RP11-452G18.1 RIMS4 MMP17 RP11-65E22.2 RPL29P22 PIPSL DTX4 CIAO2AP1 AC104651.2
SFTPC NPM2 BEX2 RPS7P3 CTC-360J11.4 RP11-467J12.4 GOLGA7B PFN3 TMEM59L RPL23AP57 SYNGR3 RS1 SYT3 IFT81 VWA5B2 ZNF829 DNAJC19 CRELD1 NELL2 HLA-F ULBP1 PSMC1 RP11-215P8.1 BORA SGIP1
CLVS2 HCN4 RARRES2P10 NKAIN1 SUMO1 NDUFAF6 RP11-342L8.2 CALHM4 LINC02210 RP11-574K11.27 CMTM5 RGS7 SCAPER HBE1 PLA2G7 RP11-640M9.4 ERVV-1 NEK1 KCNK12 GARIN2 LGALS12 MSANTD4 MTCO2P2 AP5M1 AC005730.2
ACTG1P18 VDAC2 C2CD4C RP11-856M7.8 HFM1 MTCO2P19 XXYLT1 TCAF1 ELAVL4 NEURL1 NF1P10 CLECL1 XPR1 TMEM198 STRCP1 CAAP1 PDYN AC006946.12 NDUFC2 RP11-164A6.1 AC084290.2 OR4F28P MTND5P10 TNXA G6PC1
RP5-827A12.2 RAPGEF3 RP5-1021I20.4 ARFGEF3 GLRA3 PROP1 DMRTC1B KLHL3 HMGB3P24 NRXN1 CDO1 KIF3A PERM1 CYCS AC108059.2 CETN4P ZNF585B CHD5 RP4-791K14.2 AMIGO1 RP11-293K19.1 RP11-508N22.6 IRAK1BP1 BTBD8 B3GAT1
RP5-1087E8.2 GAPDHP42 ZBTB18 RP11-451F20.1 DYNLT4 RNASEK-C17orf49 SLC7A13 ARL2-SNX15 HBG1 RP11-815I9.5 LRRC46 ARPC5 RP11-434D2.9 TMEM70 GTF3C3 TMEM169 RAB20 UBE2Q2P4Y UBE2Q2P5Y ZNF91 NCBP3 SKIDA1 PMCHL1 AC016142.1 AC104981.1
AL133335.1 YPEL2 WDR38 CYP26B1 ST8SIA3 OR4Q1P RP11-30B1.1 SEPTIN6 CRACD LRRC8D ARHGAP42P1 FSD1 RP11-488L18.6 CRYGN TDRD9 MKX DYNLT1 GRIN2D SFTA2 SCG3 ARMC1 RP11-479I16.2 RPL36AP40 CHAMP1 MRPS7
NGB ADK DCST2 MEIOB ZNF510 FAM9A RNF214 ARF4P2 PDHB GLYATL1P2 ARHGAP26 LRRC18 RP11-420K14.2 TTLL13 RP11-492I2.1 MTND4P35 LRRC52 PPP2CA SUCLG2P4 SLC47A1P1 COL9A2 NRXN2 MSTO2P EIF3CL CACNA1E
MCHR1 MTCYBP7 FYRD1 MFAP1 CTD-3145H4.1 IL7 RP5-1120P11.4 MTND4P26 RP11-545M17.3 ART2P OR6C64P AC004069.1 ARMC8P1 KCNJ6 ABCB10P1 EIF3KP1 RP11-313I2.5 ZMYND12 DUX4L34 RNF182 NT5CP1 TRIM77BP ABC14-864958H18.2 TMEM14A SNAP25
